Disease: Wolf-Hirschhorn Syndrome
Species: Homo sapiens
Database: DisGeNET, curated associations
UMLS: C1956097
Class: Disease or Syndrome

Associated genes (9):
- NSD2 (nuclear receptor binding SET domain protein 2): score 0.90; CTD, ORPHANET; 1 papers
- LETM1 (leucine zipper and EF-hand containing transmembrane protein 1): score 0.60; CTD, ORPHANET; 1 papers
- FGFRL1 (fibroblast growth factor receptor like 1): score 0.51; CTD; 0 papers
- MSX1 (msh homeobox 1): score 0.33; CTD; 1 papers
- NELFA (negative elongation factor complex member A): score 0.33; ORPHANET; 0 papers
- CTBP1 (C-terminal binding protein 1): score 0.30; CTD; 0 papers
- WHCR (Wolf-Hirschhorn syndrome): score 0.30; CTD; 0 papers
- CPLX1 (complexin 1): score 0.30; CTD; 0 papers
- WTRS: score 0.30; CTD; 1 papers
